Organism: Mus musculus
Source: TFLink, small- and large-scale evidence (part 3 of 4)

Targets, continued:
Moxd2, Mpc1, Mpc2, Mpdu1, Mpdz, Mpeg1, Mpg, Mphosph10, Mphosph8, Mphosph9, Mpi, Mplkip, Mpnd, Mpp4, Mpp7, Mprip, Mpst, Mpv17, Mpv17l, Mpv17l2, Mpz, Mpzl1, Mpzl2, Mpzl3, Mr1,
Mrc1, Mre11a, Mreg, Mrfap1, Mrgbp, Mrgprb4, Mrgprb8, Mrgprd, Mrgprf, Mrm1, Mrm2, Mrm3, Mrnip, Mro, Mroh1, Mroh2a, Mroh4, Mroh7, Mroh8, Mrpl1, Mrpl10, Mrpl11, Mrpl12, Mrpl13, Mrpl14,
Mrpl15, Mrpl16, Mrpl17, Mrpl18, Mrpl19, Mrpl2, Mrpl20, Mrpl21, Mrpl22, Mrpl23, Mrpl24, Mrpl27, Mrpl28, Mrpl3, Mrpl30, Mrpl32, Mrpl33, Mrpl34, Mrpl35, Mrpl36, Mrpl37, Mrpl38, Mrpl39, Mrpl4, Mrpl40,
Mrpl41, Mrpl42, Mrpl43, Mrpl44, Mrpl45, Mrpl46, Mrpl47, Mrpl48, Mrpl49, Mrpl50, Mrpl51, Mrpl52, Mrpl53, Mrpl54, Mrpl55, Mrpl57, Mrpl58, Mrpl9, Mrps10, Mrps11, Mrps12, Mrps14, Mrps15, Mrps16, Mrps17,
Mrps18a, Mrps18b, Mrps18c, Mrps2, Mrps21, Mrps22, Mrps23, Mrps24, Mrps25, Mrps26, Mrps27, Mrps28, Mrps30, Mrps31, Mrps33, Mrps34, Mrps35, Mrps5, Mrps6, Mrps7, Mrps9, Mrrf, Mrs2, Mrtfa, Mrtfb,
Mrto4, Ms4a1, Ms4a12, Ms4a14, Ms4a19, Ms4a20, Ms4a4a, Ms4a4b, Ms4a4c, Ms4a6b, Ms4a6c, Ms4a6d, Ms4a7, Msantd1, Msantd2, Msantd3, Msh2, Msh3, Msh4, Msh5, Msh6, Msi1, Msi2, Msl1, Msl2,
Msl3, Msl3l2, Msmb, Msmo1, Msr1, Msrb3, Mst1, Mst1r, Msto1, Mt-Cyb, Mt1, Mt2, Mta2, Mta3, Mtap, Mtarc1, Mtarc2, Mtbp, Mtch1, Mtch2, Mtcl1, Mtco1, Mtco2, Mtdh, Mterf2,
Mterf3, Mterf4, Mtf1, Mtf2, Mtfmt, Mtfp1, Mtfr1, Mtfr1l, Mtfr2, Mtg1, Mtg2, Mthfd1, Mthfd2, Mthfd2l, Mthfr, Mthfs, Mthfsd, Mtif2, Mtif3, Mtln, Mtm1, Mtmr10, Mtmr11, Mtmr12, Mtmr14,
Mtmr2, Mtmr3, Mtmr4, Mtmr6, Mtmr7, Mtmr9, Mtnap1, Mtnd1, Mtnd2, Mtnd5, Mtnd6, Mtnr1a, Mto1, Mtpap, Mtpn, Mtr, Mtres1, Mtrex, Mtrf1, Mtrf1l, Mtrr, Mtss1, Mttp, Mturn, Mtus1,
Mtus2, Mtx1, Mtx2, Mtx3, Muc1, Mul1, Mus81, Mutyh, Mvb12a, Mvb12b, Mvd, Mvk, Mvp, Mx1, Mx2, Mxd1, Mxd3, Mxd4, Mxi1, Mxra7, Mxra8, Myb, Mybbp1a, Mybl2, Myc,
Mycbp, Mycbp2, Mycl, Mycn, Myd88, Mydgf, Myef2, Myg1, Myh10, Myh7b, Myh9, Myl12a, Myl12b, Myl2, Myl3, Myl4, Myl6, Myl6b, Myl9, Mylip, Mylk, Mynn, Myo10, Myo15b, Myo18a,
Myo19, Myo1b, Myo1c, Myo1d, Myo1f, Myo1g, Myo5a, Myo5b, Myo6, Myo7a, Myo9a, Myo9b, Myof, Myom2, Myom3, Mypop, Myrf, Mysm1, Myt1, Myzap, Mzf1, Mzt1, Mzt2, N4bp1, N4bp2l1,
N4bp2l2, N4bp3, Naa12, Naa15, Naa16, Naa20, Naa25, Naa30, Naa35, Naa38, Naa40, Naa50, Naa60, Naa80, Nab1, Nab2, Nabp1, Nabp2, Naca, Nacc1, Nacc2, Nadk, Nadk2, Nadsyn1, Nae1,
Naf1, Naga, Nagk, Naglu, Nagpa, Nags, Naif1, Nampt, Nanos1, Nanp, Nans, Nap1l3, Nap1l4, Napa, Napb, Napepld, Napg, Naprt, Napsa, Narf, Nars1, Nars2, Nasp, Nat10, Nat2,
Nat8, Nat8l, Nat9, Natd1, Nav1, Nav2, Nav3, Naxd, Naxe, Nbas, Nbeal1, Nbeal2, Nbn, Nbr1, Ncald, Ncapd2, Ncapg, Ncapg2, Ncaph, Ncaph2, Ncbp1, Ncbp2, Ncbp2as2, Ncbp3, Ncdn,
Nceh1, Ncf1, Ncf2, Ncf4, Nck1, Nck2, Nckap1l, Nckap5l, Nckipsd, Ncln, Ncoa1, Ncoa2, Ncoa4, Ncoa5, Ncoa6, Ncoa7, Ncor2, Ncs1, Ncstn, Ndc1, Ndc80, Nde1, Ndel1, Ndfip1, Ndfip2,
Ndor1, Ndrg1, Ndrg3, Ndst1, Ndst2, Ndst4, Ndufa1, Ndufa10, Ndufa11, Ndufa12, Ndufa2, Ndufa3, Ndufa5, Ndufa6, Ndufa8, Ndufa9, Ndufab1, Ndufaf1, Ndufaf2, Ndufaf3, Ndufaf4, Ndufaf5, Ndufaf6, Ndufaf7, Ndufaf8,
Ndufb10, Ndufb2, Ndufb3, Ndufb4, Ndufb5, Ndufb6, Ndufb7, Ndufb8, Ndufb9, Ndufc1, Ndufc2, Ndufs1, Ndufs2, Ndufs3, Ndufs4, Ndufs5, Ndufs6, Ndufs7, Ndufs8, Ndufv1, Ndufv2, Ndufv3, Nebl, Necab2, Necab3,
Necap1, Necap2, Nectin1, Nectin2, Nectin3, Nedd1, Nedd4, Nedd4l, Nedd8, Nedd9, Neil1, Neil3, Nek1, Nek11, Nek2, Nek4, Nek5, Nek6, Nek7, Nek8, Nek9, Nelfa, Nelfb, Nelfcd, Nelfe,
Nemf, Nemp1, Nemp2, Nes, Net1, Neu3, Neurl1a, Neurl1b, Neurl2, Neurl3, Neurl4, Neurod6, Nexn, Nf1, Nf2, Nfam1, Nfat5, Nfatc2, Nfatc2ip, Nfatc3, Nfe2l1, Nfe2l2, Nfia, Nfib, Nfic,
Nfil3, Nfix, Nfkb1, Nfkb2, Nfkbia, Nfkbib, Nfkbid, Nfkbie, Nfkbil1, Nfkbiz, Nfrkb, Nfs1, Nfx1, Nfxl1, Nfya, Nfyb, Nfyc, Ngdn, Ngly1, Ngrn, Nhej1, Nherf1, Nhlh2, Nhlrc1, Nhlrc2,
Nhlrc3, Nhp2, Niban1, Niban2, Niban3, Nicn1, Nicol1, Nif3l1, Nifk, Nin, Ninj1, Ninj2, Ninl, Nip7, Nipa2, Nipal1, Nipal2, Nipal3, Nipbl, Nipsnap1, Nipsnap2, Nipsnap3b, Nisch, Nit1, Nkain1,
Nkain4, Nkap, Nkapd1, Nkapl, Nkd2, Nkg7, Nkiras1, Nkiras2, Nkrf, Nktr, Nkx1-2, Nkx2-6, Nkx3-2, Nkx6-2, Nle1, Nlgn1, Nlgn2, Nlgn3, Nlk, Nln, Nlrc5, Nlrp10, Nlrp1b, Nlrp3, Nlrx1,
Nmb, Nmbr, Nmd3, Nme1, Nme2, Nme3, Nme6, Nme7, Nmi, Nmnat1, Nmnat3, Nmral1, Nmrk1, Nmt1, Nnat, Nnt, Noa1, Noazfp, Nob1, Noc2l, Noc3l, Noc4l, Noct, Nod1, Nod2,
Nol10, Nol11, Nol12, Nol4, Nol4l, Nol6, Nol7, Nol8, Nol9, Nolc1, Nom1, Nomo1, Nono, Nop10, Nop14, Nop16, Nop2, Nop53, Nop56, Nop58, Nop9, Nopchap1, Nos1, Nos1ap, Nosip,
Notch1, Notum, Nova2, Nox1, Noxo1, Npas1, Npas2, Npat, Npc1, Npc2, Npdc1, Npepl1, Npepps, Npffr2, Nphp1, Nphp3, Nphp4, Nphs2, Npl, Nploc4, Npm1, Npnt, Npr1, Npr2, Npr3,
Nprl2, Nprl3, Nps, Npsr1, Nptn, Npy2r, Nqo2, Nr1d1, Nr1d2, Nr1h2, Nr1h3, Nr1i2, Nr2c1, Nr2c2, Nr2e1, Nr2f6, Nr3c2, Nr4a1, Nr4a2, Nr4a3, Nr6a1, Nrarp, Nras, Nrbf2, Nrbp1,
Nrbp2, Nrdc, Nrde2, Nrep, Nrf1, Nrg4, Nrgn, Nrip1, Nrip3, Nrm, Nrn1l, Nrp1, Nrp2, Nrros, Nrtn, Nrxn1, Nrxn2, Nsa2, Nsd1, Nsd2, Nsd3, Nsf, Nsfl1c, Nsg2, Nsl1,
Nsmaf, Nsmce1, Nsmce2, Nsmce3, Nsmce4a, Nsmf, Nsrp1, Nsun2, Nsun3, Nsun4, Nsun5, Nsun6, Nsun7, Nt5c, Nt5c2, Nt5c3, Nt5c3b, Nt5dc1, Nt5dc3, Nt5m, Ntan1, Ntaq1, Ntf5, Ntmt1, Ntn1,
Ntn3, Ntn4, Ntn5, Ntng2, Ntrk1, Ntrk3, Nuak1, Nuak2, Nub1, Nubp1, Nubp2, Nucb1, Nucb2, Nucks1, Nucleolin, Nudcd1, Nudcd2, Nudt1, Nudt13, Nudt14, Nudt16, Nudt17, Nudt18, Nudt19, Nudt2,
Nudt21, Nudt22, Nudt4, Nudt5, Nudt6, Nudt7, Nudt8, Nudt9, Nuf2, Nufip1, Nufip2, Nuggc, Numa1, Numb, Numbl, Nup107, Nup133, Nup153, Nup155, Nup160, Nup188, Nup205, Nup210, Nup214, Nup35,
Nup37, Nup42, Nup43, Nup50, Nup54, Nup58, Nup85, Nup88, Nup93, Nupr1, Nupr2, Nus1, Nusap1, Nutf2, Nutm1, Nutm2, Nvl, Nwd1, Nwd2, Nxf1, Nxn, Nxpe3, Nxpe5, Nxph2, Nxph3,
Nxph4, Nxt1, Nxt2, Nyap1, Nynrin, Oacyl, Oard1, Oas1a, Oas1b, Oas1c, Oas2, Oas3, Oasl1, Oasl2, Oat, Oaz1, Oaz2, Oaz3, Obi1, Obsl1, Ocel1, Ociad1, Ocln, Ocstamp, Odad1,
Odad3, Odad4, Odc1, Odf2, Odf2l, Odr4, Ofd1, Oga, Ogdh, Ogfod1, Ogfod2, Ogfod3, Ogfr, Ogfrl1, Ogg1, Ogt, Oip5, Oit3, Ola1, Olah, Olfml2b, Olr1, Oma1, Onecut1, Opa1,
Opa3, Oplah, Opn1mw, Opn3, Optc, Optn, Or10aa1, Or10aa3, Or10ak8, Or10d5j, Or10q3, Or10s1, Or10v1, Or10w1, Or12j3, Or13a19, Or13a21, Or13a28, Or13p10, Or13p5, Or1j20, Or2a20, Or2aa1, Or2at4, Or2bd2,
Or2d2b, Or2d4, Or4a71, Or4a74, Or4c116, Or4c121, Or4c122, Or4n4b, Or51a10, Or51f1d, Or51f5, Or51g1, Or51k7, Or52b4i, Or52d1, Or52s6, Or5a1, Or5an11, Or5ar1, Or5j3, Or5m10b, Or5w14, Or5w17, Or6b13, Or6c214,
Or6d15, Or6k4, Or6k6, Or6n2, Or6z3, Or7a41, Or7g30, Or8b56, Or8g21, Or8g23, Or8k3b, Or8s16, Or8s2, Or9a2, Or9a4, Or9m1b, Or9s27, Orai1, Orai2, Orai3, Orc1, Orc2, Orc3, Orc4, Orc5,
Orc6, Ormdl1, Ormdl2, Ormdl3, Os9, Osbp, Osbp2, Osbpl10, Osbpl11, Osbpl1a, Osbpl2, Osbpl3, Osbpl5, Osbpl7, Osbpl8, Osbpl9, Oscp1, Oser1, Osgep, Osgepl1, Osgin1, Osgin2, Osm, Osmr, Ost4,
Ostc, Ostf1, Ostm1, Ostn, Otof, Otop1, Otos, Otub1, Otud1, Otud3, Otud4, Otud5, Otud6b, Otulin, Otulinl, Ovca2, Oxa1l, Oxct1, Oxld1, Oxnad1, Oxr1, Oxsm, Oxsr1, P2rx3, P2rx4,
P2rx6, P2rx7, P2ry10, P2ry10b, P2ry12, P2ry13, P2ry14, P2ry2, P2ry6, P3h1, P3h3, P4ha1, P4ha2, P4hb, P4htm, Pa2g4, Pabir1, Pabir2, Pabpc1, Pabpc4, Pabpn1, Pacc1, Pacrg, Pacrgl, Pacs1,
Pacs2, Pacsin1, Pacsin2, Pacsin3, Padi2, Paf1, Pafah1b1, Pafah1b2, Pafah1b3, Pafah2, Pag1, Pagr1a, Pagr1b, Paics, Paip1, Paip2, Paip2b, Pak1ip1, Pak2, Pak4, Pak6, Palb2, Palld, Pals1, Pals2,
Pam, Pan2, Pan3, Pank1, Pank2, Pank3, Panx1, Panx2, Paox, Papola, Papolg, Papss1, Paqr4, Paqr5, Paqr7, Paqr8, Pard3, Pard6a, Pard6b, Pard6g, Parg, Park7, Parl, Parn, Parp10,
Parp11, Parp12, Parp14, Parp16, Parp2, Parp3, Parp4, Parp6, Parp9, Parpbp, Pars2, Parva, Parvb, Parvg, Pask, Pate2, Pate6, Patj, Patl1, Patz1, Pax1, Pax3, Pax5, Pax6, Paxbp1,
Paxip1, Paxx, Pbdc1, Pbk, Pbld1, Pbld2, Pbrm1, Pbx1, Pbx2, Pbx3, Pbx4, Pbxip1, Pcbd2, Pcbp1, Pcbp2, Pcbp3, Pcbp4, Pcca, Pccb, Pcdh1, Pcdh15, Pcdh17, Pcdh7, Pcdhb14, Pcdhb7,
Pcdhgb5, Pcdhgc3, Pced1a, Pcf11, Pcgf1, Pcgf2, Pcgf3, Pcgf5, Pcgf6, Pcid2, Pcif1, Pck2, Pclaf, Pcm1, Pcmt1, Pcmtd1, Pcmtd2, Pcna, Pcnp, Pcnt, Pcnx1, Pcnx3, Pcnx4, Pcp4, Pcsk4,
Pcsk6, Pcsk7, Pctp, Pcx, Pcyox1l, Pcyt1a, Pcyt2, Pdap1, Pdcd1, Pdcd10, Pdcd11, Pdcd1lg2, Pdcd2, Pdcd2l, Pdcd4, Pdcd5, Pdcd6, Pdcd6ip, Pdcd7, Pdcl, Pdcl3, Pde10a, Pde11a, Pde12, Pde1a,
Pde3b, Pde4a, Pde4b, Pde4c, Pde4d, Pde4dip, Pde5a, Pde6b, Pde6d, Pde7a, Pde7b, Pde8a, Pde8b, Pde9a, Pdf, Pdgfa, Pdgfb, Pdgfra, Pdgfrb, Pdha1, Pdhb, Pdhx, Pdia3, Pdia4, Pdia5,
Pdia6, Pdik1l, Pdk1, Pdk2, Pdk3, Pdk4, Pdlim1, Pdlim2, Pdlim4, Pdlim5, Pdlim7, Pdp1, Pdp2, Pdpk1, Pdpr, Pdrg1, Pds5a, Pds5b, Pdss1, Pdss2, Pdxdc1, Pdxk, Pdxp, Pdyn, Pdzd2,
Pdzd4, Pdzd7, Pdzd9, Pdzk1ip1, Pdzph1, Pea15a, Peak1, Pear1, Pecam1, Pecr, Peds1, Pef1, Peg3, Peli1, Pelo, Pelp1, Pemt, Pepd, Per1, Per2, Per3, Perp, Pes1, Pet100, Pet117,
Pex1, Pex10, Pex11a, Pex11b, Pex11g, Pex12, Pex13, Pex14, Pex16, Pex19, Pex26, Pex3, Pex5, Pex6, Pex7, Pfas, Pfdn2, Pfdn4, Pfdn5, Pfdn6, Pfkfb1, Pfkfb2, Pfkfb3, Pfkfb4, Pfkl,
Pfkm, Pfkp, Pfn1, Pfn2, Pfn4, Pfpl, Pgam1, Pgam5, Pgap1, Pgap2, Pgap3, Pgap6, Pgbd1, Pgbd5, Pgd, Pgf, Pgghg, Pggt1b, Pgls, Pglyrp1, Pglyrp2, Pgm1, Pgm2, Pgm2l1, Pgp,
Pgpep1, Pgrmc1, Pgs1, Phactr1, Phactr2, Phactr3, Phactr4, Phax, Phb1, Phb2, Phc2, Phc3, Pheta1, Pheta2, Phf1, Phf10, Phf11, Phf11b, Phf12, Phf13, Phf14, Phf19, Phf2, Phf20, Phf20l1,
Phf21a, Phf21b, Phf23, Phf24, Phf3, Phf5a, Phf7, Phf8, Phgdh, Phgr1, Phip, Phka1, Phka2, Phkb, Phkg2, Phlda1, Phlda2, Phlda3, Phldb1, Phldb2, Phldb3, Phlpp1, Phlpp2, Phospho1, Phospho2,
Phpt1, Phrf1, Phtf1, Phtf2, Phxr4, Phyh, Phyhd1, Phykpl, Pi16, Pi4k2a, Pi4k2b, Pi4ka, Pi4kb, Pias1, Pias2, Pias3, Pias4, Pibf1, Picalm, Pick1, Pid1, Pidd1, Pierce2, Piezo1, Pif1,
Pigb, Pigc, Pigf, Pigg, Pigh, Pigk, Pigl, Pigm, Pign, Pigo, Pigp, Pigq, Pigr, Pigs, Pigt, Pigu, Pigv, Pigw, Pigx, Pigyl, Pigz, Pih1d1, Pih1d2, Pik3c2a, Pik3c3,
Pik3ca, Pik3cb, Pik3cd, Pik3cg, Pik3ip1, Pik3r1, Pik3r2, Pik3r3, Pik3r4, Pik3r5, Pik3r6, Pikfyve, Pilra, Pilrb1, Pim2, Pim3, Pin1, Pin4, Pinlyp, Pinx1, Pip4k2a, Pip4k2b, Pip4k2c, Pip4p1, Pip4p2,
Pip5k1a, Pip5k1b, Pip5k1c, Pip5kl1, Pipox, Pir, Pisd, Pithd1, Pitpna, Pitpnb, Pitpnm1, Pitpnm2, Pitpnm3, Pitrm1, Pitx3, Pja1, Pja2, Pjvk, Pkd1, Pkd1l3, Pkd2l2, Pkdcc, Pkdrej, Pkhd1, Pkib,
Pkig, Pkm, Pkmyt1, Pkn1, Pkn2, Pkn3, Pknox1, Pknox2, Pkp3, Pkp4, Pla1a, Pla2g12a, Pla2g12b, Pla2g15, Pla2g4b, Pla2g4f, Pla2g6, Pla2g7, Pla2r1, Plaa, Plag1, Plagl1, Plagl2, Plat, Plaur,
Plbd1, Plbd2, Plcb1, Plcb2, Plcb4, Plcd1, Plcd3, Plcd4, Plce1, Plcg1, Plch2, Plcl1, Plcl2, Plcxd1, Plcxd2, Pld1, Pld3, Pld4, Plec, Plek, Plek2, Plekha1, Plekha2, Plekha3, Plekha4,
Plekha5, Plekha7, Plekhb2, Plekhd1, Plekhf1, Plekhf2, Plekhg2, Plekhg4, Plekhh3, Plekhj1, Plekhm1, Plekhm2, Plekhm3, Plekho1, Plekho2, Plekhs1, Plet1, Plgrkt, Plin2, Plin3, Plin4, Plk1, Plk2, Plk3, Plk4,
Plod1, Plod2, Plod3, Plp2, Plpp1, Plpp2, Plpp3, Plpp5, Plpp6, Plppr2, Plppr4, Plrg1, Pls1, Plscr1, Plscr2, Plscr3, Pltp, Plxdc2, Plxna1, Plxna3, Plxnb1, Plxnb2, Plxnc1, Plxnd1, Pm20d1,
Pmaip1, Pmepa1, Pmf1, Pml, Pmm2, Pmpca, Pmpcb, Pms1, Pms2, Pmvk, Pnisr, Pnkd, Pnkp, Pnma1, Pnma2, Pnn, Pno1, Pnp, Pnpla2, Pnpla6, Pnpla7, Pnpla8, Pnpo, Pnpt1, Pnrc1,
Pnrc2, Poc1a, Poc1b, Poc5, Podn, Podnl1, Podxl, Pofut1, Pofut2, Pofut4, Pogk, Poglut1, Poglut2, Poglut3, Pogz, Pola2, Pold1, Pold2, Pold3, Poldip2, Poldip3, Pole, Pole2, Pole3, Pole4,
Polg, Polg2, Polh, Poli, Polk, Poll, Polm, Poln, Polq, Polr1a, Polr1b, Polr1c, Polr1d, Polr1e, Polr1f, Polr1g, Polr2a, Polr2b, Polr2c, Polr2d, Polr2e, Polr2f, Polr2g, Polr2h, Polr2i,
Polr2j, Polr2k, Polr2l, Polr2m, Polr3a, Polr3b, Polr3c, Polr3d, Polr3e, Polr3f, Polr3g, Polr3gl, Polr3h, Polr3k, Polrmt, Pom121, Pomgnt1, Pomk, Pomp, Pomt1, Pomt2, Pon3, Pop1, Pop4, Pop5,
Pop7, Por, Pot1a, Pou2af1, Pou2f1, Pou2f2, Pou4f1, Pou5f1, Pou6f1, Pou6f2, Ppa1, Ppa2, Ppan, Ppara, Ppard, Ppargc1a, Ppargc1b, Ppat, Ppcdc, Ppcs, Ppdpf, Ppef2, Ppfia1, Ppfia3, Ppfia4,
Ppfibp1, Ppfibp2, Pphln1, Ppia, Ppib, Ppid, Ppie, Ppif, Ppig, Ppih, Ppil1, Ppil2, Ppil3, Ppil4, Ppil6, Ppip5k1, Ppip5k2, Ppm1a, Ppm1b, Ppm1d, Ppm1e, Ppm1f, Ppm1g, Ppm1h, Ppm1j,
Ppm1k, Ppm1l, Ppm1m, Ppm1n, Ppme1, Ppox, Ppp1cb, Ppp1cc, Ppp1r10, Ppp1r11, Ppp1r12a, Ppp1r12b, Ppp1r12c, Ppp1r13l, Ppp1r14b, Ppp1r14c, Ppp1r14d, Ppp1r15a, Ppp1r15b, Ppp1r16a, Ppp1r16b, Ppp1r18, Ppp1r2, Ppp1r21, Ppp1r26,
Ppp1r35, Ppp1r37, Ppp1r3b, Ppp1r3c, Ppp1r3e, Ppp1r3f, Ppp1r42, Ppp1r7, Ppp1r8, Ppp1r9a, Ppp1r9b, Ppp2ca, Ppp2cb, Ppp2r1a, Ppp2r1b, Ppp2r2a, Ppp2r2d, Ppp2r3a, Ppp2r3c, Ppp2r3d, Ppp2r5a, Ppp2r5b, Ppp2r5c, Ppp2r5d, Ppp2r5e,
Ppp3ca, Ppp3cb, Ppp3cc, Ppp3r1, Ppp4c, Ppp4r1, Ppp4r2, Ppp4r3a, Ppp4r3b, Ppp4r4, Ppp5c, Ppp6c, Ppp6r1, Ppp6r3, Pprc1, Ppt1, Pptc7, Ppwd1, Pqbp1, Pradc1, Praf2, Prag1, Prc1, Prcc, Prcd,
Prcp, Prdm1, Prdm10, Prdm11, Prdm15, Prdm16, Prdm2, Prdm4, Prdm5, Prdm6, Prdm8, Prdm9, Prdx1, Prdx2, Prdx3, Prdx5, Prdx6, Preb, Prelid1, Prelid2, Prelid3a, Prelid3b, Prep, Prepl, Prex1,
Prf1, Prickle1, Prickle2, Prickle4, Prim1, Prim2, Prima1, Primpol, Prkaa1, Prkab1, Prkab2, Prkaca, Prkacb, Prkag1, Prkag2, Prkar1a, Prkar1b, Prkar2a, Prkar2b, Prkca, Prkcb, Prkcd, Prkce, Prkch, Prkci,
Prkcq, Prkcsh, Prkcz, Prkd2, Prkd3, Prkdc, Prkn, Prkra, Prkrip1, Prkx, Prl7a1, Prm1, Prm2, Prmt2, Prmt3, Prmt5, Prmt6, Prmt7, Prmt9, Prn, Prnd, Prnp, Prob1, Procr, Prodh,
Prok1, Prom2, Prorp, Prorsd1, Pros1, Proser1, Proser2, Proser3, Prpf18, Prpf19, Prpf3, Prpf31, Prpf38a, Prpf38b, Prpf39, Prpf4, Prpf40a, Prpf40b, Prpf4b, Prpf6, Prpf8, Prps1, Prpsap1, Prpsap2, Prr12,
Prr13, Prr14, Prr14l, Prr23a2, Prr3, Prr36, Prr5, Prr5l, Prrc1, Prrc2c, Prrg2, Prrg4, Prrt2, Prrx2, Prss2, Prss30, Prss32, Prss36, Prss37, Prss40, Prss43, Prss48, Prss51, Prss55, Prss58,
Prtg, Prtn3, Prune1, Prx, Prxl2a, Prxl2c, Psap, Psat1, Psd2, Psd3, Psd4, Psen1, Psen2, Psenen, Psg25, Psip1, Pskh1, Psma1, Psma2, Psma3, Psma4, Psma5, Psma6, Psma7, Psma8,
Psmb1, Psmb10, Psmb2, Psmb3, Psmb4, Psmb5, Psmb7, Psmb8, Psmb9, Psmc1, Psmc2, Psmc3, Psmc3ip, Psmc4, Psmc5, Psmc6, Psmd1, Psmd10, Psmd11, Psmd12, Psmd13, Psmd14, Psmd2, Psmd3, Psmd4,
Psmd5, Psmd6, Psmd7, Psmd8, Psmd9, Psme1, Psme2, Psme3, Psme3ip1, Psme4, Psmf1, Psmg1, Psmg2, Psmg3, Psmg4, Pspc1, Psph, Psrc1, Pstpip1, Ptafr, Ptbp1, Ptbp2, Ptbp3, Ptcd1, Ptcd2,
Ptcd3, Ptch1, Ptdss2, Pten, Pter, Ptger1, Ptger2, Ptger4, Ptges2, Ptges3, Ptges3l, Ptgr2, Ptgs1, Ptgs2, Ptk2, Ptk2b, Ptk6, Ptma, Ptms, Ptov1, Ptp4a1, Ptp4a2, Ptp4a3, Ptpa, Ptpdc1,
Ptpn1, Ptpn11, Ptpn12, Ptpn18, Ptpn2, Ptpn21, Ptpn22, Ptpn23, Ptpn3, Ptpn4, Ptpn5, Ptpn6, Ptpn7, Ptpn9, Ptpra, Ptprc, Ptprcap, Ptpre, Ptprg, Ptprh, Ptprj, Ptprn, Ptpro, Ptprs, Ptpru,
Ptrh1, Ptrh2, Ptrhd1, Pts, Pttg1, Pttg1ip, Pttg1ip2, Puf60, Pum1, Pum2, Pum3, Pura, Purb, Purg, Pus1, Pus10, Pus3, Pus7, Pus7l, Pusl1, Pvr, Pwp1, Pwp2, Pwwp2a, Pwwp2b,
Pwwp3a, Pxdc1, Pxk, Pxmp2, Pxmp4, Pxn, Pxylp1, Pycard, Pycr1, Pycr2, Pygb, Pygl, Pygo2, Pym1, Pyroxd1, Pzp2, Qars1, Qdpr, Qki, Qng1, Qpctl, Qrich1, Qrsl1, Qser1, Qsox1,
Qsox2, Qtgal, Qtman, Qtrt1, Qtrt2, R3hcc1, R3hcc1l, R3hdm1, R3hdm2, R3hdm4, R3hdml, Rab10, Rab11a, Rab11fip1, Rab11fip2, Rab11fip3, Rab11fip4, Rab11fip5, Rab12, Rab13, Rab14, Rab15, Rab18, Rab1a, Rab1b,
Rab20, Rab21, Rab23, Rab24, Rab26, Rab27a, Rab27b, Rab28, Rab29, Rab2a, Rab2b, Rab30, Rab31, Rab32, Rab33b, Rab35, Rab36, Rab37, Rab39a, Rab3a, Rab3gap1, Rab3gap2, Rab3ip, Rab40b, Rab40c,
Rab42, Rab43, Rab4a, Rab4b, Rab5a, Rab5b, Rab5c, Rab5if, Rab6a, Rab6b, Rab7, Rab7b, Rab8a, Rab8b, Rab9, Rabac1, Rabep1, Rabep2, Rabepk, Rabgap1, Rabgap1l, Rabgef1, Rabggta, Rabggtb, Rabif,
Rabl2, Rabl3, Rabl6, Rac1, Rac2, Rac3, Racgap1, Rack1, Rad1, Rad17, Rad18, Rad21, Rad23a, Rad23b, Rad50, Rad51, Rad51ap1, Rad51b, Rad51c, Rad51d, Rad52, Rad54b, Rad54l, Rad54l2, Rad9b,
Rae1, Raf1, Rai1, Rai14, Rala, Ralb, Ralbp1, Ralgapa1, Ralgapa2, Ralgapb, Ralgds, Ralgps1, Ralgps2, Raly, Ramac, Ramacl, Ramp1, Ramp2, Ramp3, Ran, Ranbp1, Ranbp10, Ranbp17, Ranbp2, Ranbp3,
Ranbp6, Ranbp9, Rangap1, Rap1a, Rap1b, Rap1gds1, Rap2a, Rap2b, Rap2c, Rapgef1, Rapgef2, Rapgef3, Rapgef4, Rapgef5, Rapgef6, Rapgefl1, Raph1, Rapsn, Rara, Rarg, Rars1, Rars2, Rasa1, Rasa2, Rasa3,
Rasa4, Rasal1, Rasal2, Rasal3, Rasd1, Rasgrf2, Rasgrp1, Rasgrp2, Rasgrp3, Rasgrp4, Rasl10a, Rasl10b, Rasl11a, Rasl11b, Rasl2-9, Rassf1, Rassf2, Rassf3, Rassf5, Rassf6, Rassf7, Raver1, Raver2, Rb1, Rb1cc1,
Rbak, Rbbp4, Rbbp5, Rbbp6, Rbbp7, Rbbp8, Rbbp8nl, Rbbp9, Rbck1, Rbfa, Rbfox3, Rbis, Rbks, Rbl1, Rbl2, Rbm10, Rbm12, Rbm12b2, Rbm14, Rbm15, Rbm15b, Rbm17, Rbm18, Rbm19, Rbm20,
Rbm22, Rbm25, Rbm26, Rbm27, Rbm28, Rbm3, Rbm33, Rbm34, Rbm38, Rbm39, Rbm4, Rbm41, Rbm42, Rbm43, Rbm44, Rbm45, Rbm46, Rbm47, Rbm48, Rbm4b, Rbm5, Rbm6, Rbm7, Rbm8a, Rbms1,
Rbms2, Rbms3, Rbmx, Rbmx2, Rbmxl1, Rbpj, Rbpms, Rbpms2, Rbsn, Rbx1, Rc3h1, Rc3h2, Rcan1, Rcan2, Rcan3, Rcbtb1, Rcbtb2, Rcc1, Rcc1l, Rcc2, Rccd1, Rce1, Rchy1, Rcn1, Rcn3,
Rcor1, Rcor2, Rcor3, Rcsd1, Rdh1, Rdh10, Rdh11, Rdh12, Rdh13, Rdh14, Rdh16f1, Rdh5, Rdh8, Rdm1, Rdx, Reck, Recql, Recql5, Reep2, Reep3, Reep4, Reep5, Reep6, Rela, Relb,
Relch, Rell1, Rell2, Reln, Relt, Rem1, Rem2, Rep15, Repin1, Reps1, Rer1, Rere, Resf1, Rest, Retreg1, Retreg2, Retreg3, Retsat, Rev1, Rev3l, Rex1bd, Rexo1, Rexo2, Rexo4, Rexo5,
Rfc1, Rfc2, Rfc3, Rfc4, Rfc5, Rfesd, Rffl, Rfk, Rfng, Rft1, Rftn1, Rftn2, Rfwd3, Rfx1, Rfx2, Rfx3, Rfx5, Rfx6, Rfx7, Rfxank, Rfxap, Rgcc, Rgl1, Rgl2, Rgp1,
Rgs1, Rgs10, Rgs12, Rgs14, Rgs16, Rgs18, Rgs19, Rgs2, Rgs21, Rgs3, Rgs6, Rgs9, Rgs9bp, Rhbdd1, Rhbdd2, Rhbdd3, Rhbdf2, Rhbdl2, Rhbg, Rhcg, Rhd, Rheb, Rhebl1, Rhno1, Rhoa,
Rhob, Rhobtb1, Rhobtb2, Rhoc, Rhof, Rhog, Rhoh, Rhoj, Rhoq, Rhot1, Rhot2, Rhpn2, Ribc1, Ric1, Ric3, Ric8a, Ric8b, Rictor, Rida, Rif1, Rigi, Rilp, Rilpl1, Rilpl2, Rimkla,
Rims3, Rin1, Rin2, Rin3, Ring1, Rinl, Rint1, Riok1, Riok3, Riox1, Riox2, Ripk1, Ripk2, Ripk4, Ripor1, Ripor2, Ripor3, Ripply1, Ripply3, Rita1, Rlbp1, Rlf, Rlim, Rmc1, Rmdn1,
Rmdn3, Rmi1, Rmi2, Rmnd1, Rmnd5a, Rmp64, Rnase12, Rnase4, Rnase6, Rnase9, Rnaseh1, Rnaseh2a, Rnaseh2b, Rnaseh2c, Rnasek, Rnasel, Rnd1, Rnd2, Rnd3, Rnf10, Rnf103, Rnf11, Rnf111, Rnf113a1, Rnf113a2,
Rnf114, Rnf115, Rnf121, Rnf122, Rnf123, Rnf125, Rnf126, Rnf130, Rnf135, Rnf138, Rnf139, Rnf14, Rnf141, Rnf144a, Rnf144b, Rnf145, Rnf146, Rnf149, Rnf150, Rnf151, Rnf157, Rnf166, Rnf167, Rnf168, Rnf169,
Rnf170, Rnf182, Rnf185, Rnf187, Rnf19a, Rnf19b, Rnf2, Rnf20, Rnf207, Rnf212, Rnf213, Rnf214, Rnf215, Rnf216, Rnf220, Rnf227, Rnf24, Rnf25, Rnf26, Rnf31, Rnf32, Rnf34, Rnf38, Rnf4, Rnf40,
Rnf41, Rnf44, Rnf5, Rnf6, Rnf7, Rnf8, Rnft1, Rnft2, Rngtt, Rnh1, Rnmt, Rnpc3, Rnpep, Rnpepl1, Rnps1, Ro60, Robo3, Rock1, Rock2, Rogdi, Rom1, Romo1, Ropn1l, Rora, Rp2,
Rp9, Rpa1, Rpa3, Rpain, Rpap1, Rpap2, Rpap3, Rpe, Rpf1, Rpf2, Rpgrip1, Rpgrip1l, Rph3al, Rpia, Rpl10, Rpl10a, Rpl11, Rpl12, Rpl13, Rpl13a, Rpl14, Rpl15, Rpl17, Rpl18, Rpl18a,
Rpl19, Rpl21, Rpl22, Rpl22l1, Rpl23, Rpl23a, Rpl24, Rpl26, Rpl27, Rpl27a, Rpl28, Rpl29, Rpl3, Rpl30, Rpl31, Rpl32, Rpl34, Rpl35, Rpl35a, Rpl36, Rpl36-ps4, Rpl36a, Rpl37, Rpl37a, Rpl38,
Rpl39, Rpl4, Rpl41, Rpl5, Rpl6, Rpl7, Rpl7a, Rpl7l1, Rpl8, Rpl9, Rplp0, Rplp1, Rplp2, Rpn1, Rpn2, Rpp14, Rpp21, Rpp25, Rpp25l, Rpp30, Rpp38, Rprd1a, Rprd1b, Rprd2, Rps10,
Rps11, Rps12, Rps13, Rps14, Rps15, Rps15a, Rps16, Rps17, Rps18, Rps19, Rps19bp1, Rps2, Rps20, Rps21, Rps23, Rps24, Rps25, Rps26, Rps27, Rps27a, Rps27l, Rps29, Rps3, Rps3a1, Rps4x,
Rps5, Rps6, Rps6ka1, Rps6ka2, Rps6ka3, Rps6ka4, Rps6ka5, Rps6kb1, Rps6kb2, Rps7, Rps8, Rps9, Rpsa, Rptor, Rpusd1, Rpusd2, Rpusd3, Rpusd4, Rrad, Rraga, Rragb, Rragc, Rragd, Rras, Rras2,
Rrbp1, Rreb1, Rrh, Rrm1, Rrm2, Rrm2b, Rrn3, Rrp1, Rrp12, Rrp15, Rrp1b, Rrp36, Rrp7a, Rrp8, Rrp9, Rrs1, Rsad1, Rsad2, Rsbn1, Rsbn1l, Rsf1, Rsl1, Rsl1d1, Rsl24d1, Rsph3b,
Rsph9, Rspry1, Rsrc1, Rsrc2, Rsrp1, Rsu1, Rtca, Rtcb, Rtel1, Rtf1, Rtf2, Rtkn, Rtkn2, Rtl6, Rtn2, Rtn3, Rtn4, Rtn4ip1, Rtn4r, Rtp1, Rtp4, Rtraf, Rttn, Rubcn, Rubcnl,
Rufy1, Rufy2, Rufy3, Rufy4, Rundc1, Rundc3b, Runx2, Runx3, Rusc1, Rusf1, Ruvbl1, Ruvbl2, Rwdd1, Rwdd2b, Rwdd3, Rwdd4a, Rxfp1, Rxra, Rxrb, Rxrg, Rxylt1, Rybp, Ryk, Ryr3, S100a1,
S100a10, S100a11, S100a13, S100a16, S100a3, S100a4, S100a5, S100a6, S100a9, S1pr1, S1pr2, S1pr3, S1pr4, Saal1, Sac3d1, Sack1d, Sack1g, Sack1h, Sacm1l, Sacs, Sae1, Safb, Safb2, Sag, Samd1,
Samd10, Samd14, Samd3, Samd4, Samd8, Samd9l, Samhd1, Samm50, Samsn1, Samtor, Sanbr, Sap30, Sap30bp, Sap30l, Sapcd2, Sar1a, Sar1b, Saraf, Sardh, Sarm1, Sarnp, Sars1, Sars2, Sart1, Sart3,
Sash1, Sash3, Sass6, Sat1, Satb1, Satb2, Sav1, Saxo2, Saxo6, Saysd1, Sbds, Sbf1, Sbf2, Sbk1, Sbno1, Sbno2, Scaf1, Scaf11, Scaf4, Scaf8, Scai, Scamp1, Scamp2, Scamp3, Scamp4,
Scamp5, Scand1, Scap, Scarb2, Scarf1, Sccpdh, Scd2, Scd4, Scel, Scfd1, Scfd2, Scg3, Scg5, Scgb1a1, Scgb1b3, Scgb1c1, Scgb2b24, Scgb3a2, Scgn, Schip1, Scimp, Scin, Sclt1, Scly, Scmh1,
Scml2, Scml4, Scn1a, Scn1b, Scn2a, Scn2b, Scn3a, Scn5a, Scn8a, Scnm1, Scnn1g, Sco1, Sco2, Scoc, Scp2, Scpep1, Scrib, Scrn2, Scrn3, Scrt1, Scrt2, Sct, Scyl1, Scyl2, Scyl3,
Sdad1, Sdc3, Sdc4, Sdcbp, Sdcbp2, Sdccag8, Sde2, Sdf2, Sdf2l1, Sdf4, Sdha, Sdhaf2, Sdhaf3, Sdhaf4, Sdhb, Sdhc, Sdhd, Sdk1, Sdk2, Sdr16c5, Sdr39u1, Sec11a, Sec11c, Sec13, Sec14l1,
Sec14l2, Sec14l4, Sec14l5, Sec16a, Sec16b, Sec22a, Sec22b, Sec22c, Sec23a, Sec23b, Sec23ip, Sec24a, Sec24b, Sec24c, Sec24d, Sec31a, Sec61a1, Sec61a2, Sec61b, Sec61g, Sec62, Sec63, Secisbp2, Secisbp2l, Sectm1a,
Sectm1b, Seh1l, Sel1l, Sel1l3, Selenbp1, Selenbp2, Selenof, Selenoh, Selenoi, Selenok, Selenom, Selenoo, Selenop, Selenos, Selenot, Selenow, Sell, Selp, Selplg, Sem1, Sema3b, Sema3e, Sema3f, Sema3g, Sema4a,
Sema4b, Sema4c, Sema4d, Sema4f, Sema4g, Sema6b, Sema7a, Senp1, Senp2, Senp3, Senp5, Senp6, Senp7, Senp8, Sephs1, Sephs2, Sepsecs, Septin1, Septin10, Septin11, Septin14, Septin2, Septin4, Septin5, Septin6,
Septin7, Septin8, Septin9, Serac1, Serbp1, Serf1, Serf2, Sergef, Serhl, Serinc1, Serinc3, Serinc4, Serinc5, Serp1, Serp2, Serpina3f, Serpina3g, Serpina3i, Serpina3j, Serpina9, Serpinb10, Serpinb12, Serpinb1a, Serpinb2, Serpinb3d,
Serpinb6a, Serpinb7, Serpinb8, Serpinb9, Serpinb9b, Serpinc1, Serpine2, Serpinf1, Serpini1, Sertad1, Sertad2, Sertad3, Sertm2, Sesn1, Sesn2, Sesn3, Sestd1, Set, Setbp1, Setd1a, Setd1b, Setd2, Setd3, Setd5, Setd6,
Setd7, Setdb2, Setmar, Setx, Sez6, Sez6l2, Sf1, Sf3a1, Sf3a2, Sf3a3, Sf3b1, Sf3b2, Sf3b3, Sf3b4, Sf3b6, Sfi1, Sfmbt1, Sfmbt2, Sfpq, Sfr1, Sfrp1, Sfrp2, Sfswap, Sft2d1, Sft2d2

Transcription factor: Stat5b (signal transducer and activator of transcription 5B)
